# humoral immune response mediated by circulating immunoglobulin

Organism: Macaca mulatta
Source: Gene Ontology annotations
Aspect: biological process
Evidence codes: IEA electronic annotation

An immune response dependent upon secreted immunoglobulin. An example of this process is found in Mus musculus.

Genes annotated directly (2):
- CD81 (CD81 molecule): involved in, IEA
- ZP3 (zona pellucida glycoprotein 3): involved in, IEA

Further genes annotated to more specific terms (10):
- H9H4Y2
- C1S (complement C1s)
- A0A5F7ZNN1
- A0A5F8AD54
- H9H2V9
- C5 (complement C5)
- C1QB (complement C1q B chain)
- C1QC (complement C1q C chain)
- F7HL06
- A0A5F8ADS5

Identifier: GO:0002455
Synonyms: circulating antibody mediated immune response; circulating immunoglobulin mediated immune response; humoral immune response mediated by circulating antibody
Parent terms: is a humoral immune response; is a immunoglobulin mediated immune response
Child terms with annotated genes: complement activation, classical pathway (10)
